sperm connecting piece (GO:0097224)
Mus musculus, miEAA, GO Annotations indirect mature

microRNAs (4):
- mmu-miR-340-5p
- mmu-miR-362-5p
- mmu-miR-764-3p
- mmu-miR-1843a-5p
